Gene set: regulation of endopeptidase activity (GO:0052548)
Species: Caenorhabditis elegans
Database: WormEnrichr library GO Biological Process GeneRIF Predicted zscore
Set type: genes predicted for the term from their co-expression with genes already linked to it

Genes (200):
aakg-1, ace-2, acs-19, agef-1, akap-1, attf-3, azin-1, B0511.12, B0546.3, bath-40, bris-1, C01F1.6, C33E10.4, C34B4.2, C44H9.5, camt-1, cand-1, cct-7, cdap-2, cebp-1, chc-1, cmtr-1, cnt-1, cyld-1, dab-1,
daf-2, daf-4, daf-5, dagl-2, dapk-1, dgk-4, dhhc-7, dkf-2, dnj-25, dock-11, drh-2, eat-6, efr-3, egl-10, egl-4, egl-8, emb-8, F28C1.3, F32B5.6, F41H10.3, F46G10.2, F56C9.10, F59E12.16, F59E12.6, fnip-2,
gap-1, gap-3, gck-4, gdh-1, gei-17, gld-4, gldi-2, gldi-3, gon-2, hda-4, hecd-1, hgap-2, hipr-1, hpo-11, hpo-27, hum-1, ikke-1, ilcr-2, imph-1, inpp-4B, K02F3.2, kcc-2, kdin-1, klf-1, larp-1,
let-765, lin-14, lin-41, lin-59, lin-7, lpin-1, lpr-2, lst-6, M01B12.4, M01F1.4, M106.2, mak-1, marc-6, mca-3, mdt-17, mml-1, mnk-1, mop-25.1, mrp-2, mrp-7, mth-2, mtm-10, mtm-6, ncr-1, ncx-2,
ndnf-1, nhl-2, nhr-5, nhr-88, nkb-1, npp-12, npp-9, nprt-1, nte-1, nxf-1, ogdh-1, osgn-1, pad-1, par-1, par-4, pcf-11, pde-2, pde-6, phkb-1, phkg-1, pifk-1A, pipp-4P, pitr-1, pld-1, plx-1,
pmr-1, pod-1, pod-2, ppk-3, pqn-87, prk-1, psme-4, ptc-1, ptpn-22, rabx-5, rbc-1, rbc-2, rde-12, ret-1, rle-1, rme-8, rml-1, scav-2, scpr-1, sec-16A.1, skn-1, slmp-1, sma-9, snf-6, snx-13,
T04A8.7, T04C9.1, T28B11.1, tag-77, tank-1, tat-2, tat-5, tbc-14, tbc-17, tftc-1, top-3B, tos-1, trpp-8, tsg-101, ttc-7, tub-2, uba-1, ubxn-3, unc-11, unc-116, unc-16, unk-1, vab-1, vps-13D, vps-15,
vps-35, W02H5.2, W09D10.4, wdfy-3, xbx-5, Y17G7B.21, Y39A1A.22, Y41D4B.4, Y50D7A.8, Y54E2A.4, Y55B1AR.2, Y56A3A.16, Y57G11C.18, Y70G10A.3, Y71F9B.6, Y71G10AR.4, Y79H2A.3, Y92H12A.5, ZK470.2, ZK688.5, znf-236, zoo-1, ztf-17, ztf-7, zyg-8
